microRNA set: SSTR1
Species: Homo sapiens
Database: miEAA, miRTarBase mature

microRNAs (26):
- hsa-miR-7843-5p
- hsa-miR-502-3p
- hsa-miR-4728-5p
- hsa-miR-1207-5p
- hsa-miR-8089
- hsa-miR-4716-3p
- hsa-miR-6879-5p
- hsa-miR-6733-5p
- hsa-miR-4285
- hsa-miR-6794-5p
- hsa-miR-3153
- hsa-miR-4763-3p
- hsa-miR-4467
- hsa-miR-5584-5p
- hsa-miR-501-3p
- hsa-miR-4436b-3p
- hsa-miR-6721-5p
- hsa-miR-149-3p
- hsa-miR-6739-5p
- hsa-miR-4632-5p
- hsa-miR-6883-5p
- hsa-miR-4767
- hsa-miR-6735-5p
- hsa-miR-6825-5p
- hsa-miR-3616-3p
- hsa-miR-6785-5p
